REACTOME_ARYL_HYDROCARBON_RECEPTOR_SIGNALLING
Mus musculus, MSigDB 2026.2.Mm, Reactome pathways

Aryl hydrocarbon receptor signalling

Exact source: R-MMU-8937144

Members (6):
Ptges3, Hsp90ab1, Ahrr, Ahr, Arnt2, Arnt
